Phenotype: posterior iris synechia
Species: Mus musculus
Database: Mouse Genome Informatics, Mammalian Phenotype annotations of single-gene genotypes
Description: adhesion of the iris to the capsule of the lens or to the surface of the vitreous body
Identifier: MP:0011482
Synonyms: posterior iris synechiae; posterior synechia
Parent terms: is a iris synechia

Genes whose perturbation gives this phenotype (1):
- Sipa1l3 (signal-induced proliferation-associated 1 like 3): Sipa1l3<Gt(EUCE0020a11)Hmgu>/Sipa1l3<Gt(EUCE0020a11)Hmgu> PMID:26231217
